SFN
Homo sapiens, Harmonizome dataset Pathway Commons Protein-Protein Interactions

stratifin.  (NCBI Entrez Gene Database, 2810)

Link: http://www.ncbi.nlm.nih.gov/gene/2810
Set type: interacting protein
Association: protein-protein associations from low-throughput or high-throughput protein-protein interaction data
Measurement: association by data aggregation

Genes (949):
ABL1, ABLIM1, ACADM, ACADVL, ACOX1, ACTA2, ACTB, ACTBL2, ACTC1, ACTN1, AGL, AGO1, AGO2, AHCY, AHNAK, AHSG, AIFM1, AJUBA, AKAP8, AKT1, ALB, ALCAM, ALDH2, ALDH3A2, ALDH9A1,
ALDOA, ALDOC, ALYREF, AMPD1, ANK2, ANKRD18A, ANKS1A, ANO5, ANPEP, ANXA1, ANXA2, ANXA3, ANXA4, ANXA5, ANXA7, AP1B1, AP2A1, AP2A2, AP2B1, AP2M1, AP2S1, APC, APLP2, APMAP, APOB,
APOBEC3B, APPL1, ARAF, ARF1, ARF4, ARHGAP11A, ARHGAP21, ARHGAP32, ARHGEF16, ARHGEF17, ARHGEF5, ARMC8, ASAP1, ATAD3A, ATF2, ATG3, ATG4B, ATG7, ATM, ATP1A1, ATP1B1, ATP2A2, ATP2A3, ATP2B4, ATP5F1A,
ATP5F1B, ATP5F1C, ATP5MG, ATP5PO, ATR, ATRIP, ATXN10, BAD, BAIAP2, BASP1, BAX, BCAP31, BCAR1, BCAR3, BCKDHA, BCLAF1, BCR, BMI1, BRAF, BRIX1, BSG, BUB3, C18orf32, C1QBP, CAD,
CALM1, CALML5, CALR, CALU, CANX, CAP1, CAPRIN1, CAPZB, CARM1, CAT, CAV1, CAV2, CBL, CBLB, CBR3, CBX4, CCAR1, CCDC158, CCNB1, CCT2, CCT3, CCT4, CCT5, CCT8, CD44,
CDC25B, CDC25C, CDC42BPG, CDC5L, CDCP1, CDH1, CDK1, CDK2, CDK4, CENPF, CEP164, CFL1, CGN, CHD7, CHEK1, CHST1, CIRBP, CKAP4, CLIC1, CLSPN, CLTA, CLTC, CLTCL1, COL17A1, COLGALT1,
COP1, COPS5, COPS6, COXFA4, CPS1, CPSF6, CRK, CRKL, CRTC2, CS, CSE1L, CSNK1A1, CSNK1D, CSNK1E, CSNK1G1, CSNK1G2, CSNK1G3, CSNK2A1, CSNK2A2, CSNK2B, CSTA, CSTB, CTNNA1, CTNNA2, CTNNB1,
CTNND1, CTPS1, CTSA, CTSD, CTTN, CUL3, CYC1, CYCS, CYP2C8, CYP4Z2P, CYTH2, DACT1, DAZAP1, DBR1, DCAF7, DCD, DDB1, DDOST, DDX1, DDX17, DDX18, DDX21, DDX27, DDX39B, DDX3X,
DDX3Y, DDX5, DDX54, DENND2B, DES, DGAT2L7P, DHX15, DHX30, DHX9, DKC1, DLAT, DLD, DNAJA1, DNAJA2, DNAJA3, DNAJB1, DNAJC10, DOK1, DSC2, DSG1, DSP, DTX2, DUT, DYRK1A, ECH1,
EDC3, EEF1A1, EEF1A2, EEF1B2, EEF1D, EEF1G, EEF2, EFNB1, EFTUD2, EGFR, EIF2B3, EIF2S1, EIF4A1, EIF4B, EIF5A, EIF5A2, ELAVL1, EMD, ENO1, ENO2, ENTREP1, EPDR1, EPHA2, EPHB4, EPPK1,
ERBB2, ERCC6, ERO1A, ERP29, ERRFI1, ESR1, EWSR1, EXO1, EXOSC10, EXOSC9, EZR, F7, FAM117B, FAM53B, FAM91A1, FASN, FASTKD4, FER, FH, FHL2, FLCN, FLG2, FLNA, FLNB, FNIP1,
FSCN1, FTSJ3, FUBP1, FUS, G3BP1, G6PD, GAB2, GABARAP, GABARAPL1, GABARAPL2, GAN, GANAB, GAPDH, GART, GFAP, GLS, GLUD2, GNB2, GNL3, GPC6, GPRIN2, GRB2, GRB7, GRPEL1, GRWD1,
GSN, GSTP1, GSTT1, GTF2I, GTPBP4, GYG1, GYS1, H1-0, H1-1, H1-10, H1-2, H1-4, H2AC1, H2AC4, H2AX, H2BC13, H2BC21, H2BC5, H2BC7, H4C6, HACD3, HADHA, HADHB, HBA2, HDAC1,
HDAC2, HDAC3, HDAC4, HDAC5, HDAC7, HDAC9, HK1, HLA-A, HMGCS2, HNRNPA1, HNRNPA1L2, HNRNPA2B1, HNRNPA3, HNRNPAB, HNRNPC, HNRNPD, HNRNPDL, HNRNPF, HNRNPH1, HNRNPH2, HNRNPH3, HNRNPK, HNRNPL, HNRNPM, HNRNPR,
HNRNPU, HNRNPUL1, HOXC10, HPRT1, HRAS, HSD17B10, HSD17B4, HSP90AA1, HSP90AA2P, HSP90AB1, HSP90B1, HSPA1B, HSPA1L, HSPA2, HSPA4, HSPA5, HSPA6, HSPA7, HSPA8, HSPA9, HSPB1, HSPD1, HSPE1, HSPH1, HUS1,
ICAM1, IGF2BP1, IGF2BP3, IGHG2, IGHM, IGKV1-5, ILDR2, ILF2, ILF3, IMMT, IMPDH2, INAVA, ING1, IPO5, IRS1, IRS2, ISCU, ISG15, ITCH, ITGA2, ITGB1, ITGB4, JUP, KANK1, KARS1,
KBTBD6, KCNK15, KCNK3, KCNK9, KEAP1, KHDRBS1, KHDRBS2, KHSRP, KIAA0408, KIAA0930, KIF23, KIF5B, KLC1, KLC2, KLHDC2, KPNB1, KRAS, KRT1, KRT10, KRT13, KRT14, KRT16, KRT17, KRT18, KRT2,
KRT24, KRT3, KRT4, KRT5, KRT6A, KRT6B, KRT6C, KRT7, KRT75, KRT76, KRT77, KRT8, KRT82, KRT9, KSR1, KYAT3, LAD1, LDHA, LDHB, LETM2, LGALS3BP, LGALS7B, LGMN, LMNA, LMO7,
LRRC59, LRRK2, LSM2, LSR, LYAR, LYN, MAGI1, MAP3K2, MAP3K5, MAPK1, MAPK3, MAPK8, MAPKAP1, MAPKAPK2, MARCKS, MARK1, MARK2, MARK3, MATR3, MCM3, MCM5, MDH2, MDM2, MDM4, MEF2C,
MET, MIDEAS, MIF, MKI67, MOV10, MPRIP, MST1R, MTHFD1, MYBBP1A, MYCBP2, MYDGF, MYH13, MYH7, MYH9, MYL3, MYL6, MYL6B, MYLK2, MYO1B, MYO1C, NACA, NAP1L1, NAT10, NBR1, NCCRP1,
NCOA7, NCOR1, NCOR2, NEDD4, NEDD4L, NEK9, NELL1, NIF3L1, NIPSNAP1, NIPSNAP2, NME1, NME2P1, NOP56, NPM1, NR3C1, NRAS, NSMAF, NTAQ1, NUCLEOLIN, NUDT1, NUDT21, NUMA1, NUP210, NUP214, NUP88,
NXF1, OAT, OSBPL3, P4HB, PABPC1, PABPC4, PABPN1, PACS2, PAICS, PAK2, PAK4, PARD3, PARD3B, PARP1, PCBD1, PCBP1, PCBP2, PCGF2, PCGF6, PCNA, PDIA3, PDIA4, PDIA6, PDZD11, PELP1,
PEX19, PFN1, PFN2, PGAM1, PGAM2, PGAM5, PGK1, PHB1, PHB2, PHC1, PHC2, PHC3, PHGDH, PHLDA1, PI4KB, PIK3C2B, PIN1, PIP, PKM, PKP1, PKP2, PKP3, PLEC, PLEKHF2, PLK4,
PLOD1, PLOD3, PLS3, POF1B, POLR2A, PPFIBP1, PPFIBP2, PPIA, PPIB, PPIF, PPP1R3D, PPP2CA, PPP2R1A, PPP2R2A, PPP2R2B, PPP3CC, PPP3R1, PRDX1, PRDX2, PRDX3, PRDX4, PRDX5, PRDX6, PRKACA, PRKAR2A,
PRKCA, PRKCI, PRKDC, PRMT1, PRMT5, PRPF19, PRPF38B, PRPF39, PRPH, PRRC2C, PSMA6, PSMB1, PSMB2, PSMB5, PSMC3, PSMD2, PTBP1, PTK2, PTK2B, PTOV1, PTPN1, PTPN2, PTPN3, PTPRD, PTPRF,
PWP1, PXN, QPCT, RAB11A, RAB14, RAB15, RAB1A, RAB2A, RAB2B, RAB33B, RAB39A, RAB7A, RACGAP1, RAD1, RAD17, RAD9A, RAE1, RAF1, RALGPS2, RAN, RANBP6, RASSF1, RBBP4, RBBP6, RBM14,
RBM25, RBM34, RBM39, RBMX, RBMXL2, RCBTB1, RCC2, RCN2, RDX, REEP3, REEP4, REPS2, RFC2, RFC3, RFC4, RFC5, RFFL, RHOC, RHPN2, RICTOR, RING1, RND3, RNF115, RNF17, RNF2,
RO60, RPA1, RPA2, RPL10, RPL10A, RPL10L, RPL11, RPL12, RPL13, RPL13A, RPL14, RPL15, RPL17, RPL18, RPL18A, RPL19, RPL21, RPL22, RPL23A, RPL24, RPL27, RPL27A, RPL28, RPL29, RPL3,
RPL30, RPL31, RPL36, RPL36A, RPL36AL, RPL37A, RPL4, RPL5, RPL6, RPL7, RPL7A, RPL8, RPLP0, RPLP1, RPLP2, RPN1, RPN2, RPS10, RPS13, RPS14, RPS15, RPS16, RPS17, RPS18, RPS19,
RPS2, RPS20, RPS23, RPS24, RPS26, RPS26P11, RPS3, RPS3A, RPS4X, RPS5, RPS6, RPS7, RPS8, RPS9, RPTN, RRP12, RRP1B, RSL1D1, RTCB, RTN4, RUVBL2, S100A10, S100A11, S100A16, S100A2,
S100A7, S100A8, S100A9, SAMD4A, SAMHD1, SAMSN1, SASH1, SAV1, SAXO6, SCEL, SDHA, SDHB, SEC13, SEC23A, SEC24A, SEC24B, SEC24C, SEC61B, SERAC1, SERBP1, SERPINB13, SERPINB2, SERPINB3, SERPINB4, SERPINH1,
SF3B1, SF3B3, SFPQ, SFXN1, SGF29, SGPL1, SH2D3A, SH3BP4, SHC1, SHCBP1, SHMT2, SHROOM1, SHROOM3, SIK3, SIPA1L1, SIPA1L3, SLC25A12, SLC25A13, SLC25A3, SLC25A5, SLC2A1, SLC2A4, SLC3A2, SLC7A5, SMC3,
SMG1, SNRNP200, SNRNP70, SNRPB, SNRPC, SNRPD1, SNRPD2, SNRPD3, SNRPE, SNRPF, SNRPG, SORBS2, SPIRE1, SPRR1A, SPTAN1, SPTBN1, SQOR, SQSTM1, SRP14, SRRM1, SRRM2, SRRT, SRSF1, SRSF10, SRSF2,
SRSF3, SRSF5, SRSF7, SSB, SSBP1, SSR4, STAMBPL1, STAT3, STBD1, STIP1, SUPT16H, SUSD1, SYNCRIP, SYNJ2, TACSTD2, TAF15, TAGLN2, TARDBP, TBC1D2B, TBL1X, TBL1XR1, TBL3, TCP1, TECR, TENM3,
TEX10, TF, TFG, TFRC, TGM1, THEM6, THRAP3, TIA1, TIAL1, TIMELESS, TIMM50, TIMM9, TIPIN, TJP2, TMED10, TMEM160, TMX1, TNK1, TNK2, TNRC6B, TNS4, TOP1, TOP2A, TOP2B, TOPBP1,
TP53, TP63, TPD52L1, TPI1, TPM1, TPM3, TPM4, TRA2A, TRAP1, TRIM21, TRIM25, TRIM29, TRIM32, TRIP12, TSC2, TUBA1A, TUBA1C, TUBA4A, TUBB, TUBB1, TUBB4B, TUT1, TXN, TXNDC5, U2AF2,
U2SURP, UBA52, UBB, UBC, UBE2R2, UBE2V1, UBTF, UQCRC1, UQCRC2, USP4, USP43, USP8, VAPA, VCL, VDAC1, VDAC2, VDAC3, VIM, VPS13A, VPS13D, VTN, WBP2, WDHD1, WDR11, WDR18,
WDR37, WDR45B, WDR77, WEE1, WNK4, XPO1, XPOT, XRCC6, XRN2, YAE1, YES1, YTHDC2, YTHDF1, YWHAB, YWHAE, YWHAG, YWHAH, YWHAQ, YWHAZ, ZFP36, ZFYVE19, ZNF512B, ZNF546, ZNF638
